Organism: Danio rerio
Source: Alliance of Genome Resources disease annotations
Evidence codes: IEA electronic annotation; TAS traceable author statement

Associated genes (167):
- opn4xa: implicated via orthology, IEA based on Rh6 (Dme)
- atoh1b: implicated via orthology, IEA based on ato (Dme)
- eya4: implicated via orthology, IEA based on EYA4 (Hsa)
- tmc1: implicated via orthology, IEA based on TMC1 (Hsa)
- cfi: marker via orthology, IEA based on Cfi (Rno)
- camk2b1: marker via orthology, IEA based on Camk2b (Rno)
- tmtc2b (transmembrane O-mannosyltransferase targeting cadherins 2b): implicated via orthology, IEA based on TMTC2 (Hsa)
- si:rp71-1f1.5: implicated via orthology, IEA based on NAT2 (Hsa)
- wfs1b: implicated via orthology, IEA based on WFS1 (Hsa)
- sele: marker via orthology, IEA based on Sell (Rno)
- myo6a: implicated via orthology, IEA based on MYO6 (Hsa)
- ifng1 (interferon gamma 1): implicated via orthology, IEA based on IFNG (Hsa)
- dnah5: implicated via orthology, IEA based on Dhc1 (Dme)
- myo6b: implicated via orthology, IEA based on MYO6 (Hsa)
- hbl2: implicated via orthology, IEA based on MBL2 (Hsa)
- slc7a8b: implicated via orthology, IEA based on Slc7a8 (Mmu)
- ednrba: implicated via orthology, IEA based on Ednrb (Rno)
- atp1a3b: implicated via orthology, IEA based on ATP1A3 (Hsa)
- scarb1: implicated via orthology, IEA based on santa-maria (Dme)
- myo7aa (myosin VIIAa): implicated via orthology, IEA based on MYO7A (Hsa)
- nherf1a: implicated, TAS (ze001) PMID:30863428
- gap43: marker via orthology, IEA based on Gap43 (Rno)
- camk2a: marker via orthology, IEA based on Camk2a (Rno)
- dnah9l: implicated via orthology, IEA based on Dhc93AB (Dme)
- mhc1zba: implicated via orthology, IEA based on HLA-B (Hsa)
- slc12a2: implicated via orthology, IEA based on SLC12A2 (Hsa) | marker via orthology, IEA based on Slc12a2 (Rno)
- f5: implicated via orthology, IEA based on F5 (Hsa)
- atp1a1a.1: marker via orthology, IEA based on Atp1a1 (Rno)
- mhc1zca: implicated via orthology, IEA based on HLA-B (Hsa)
- rrm2b: implicated via orthology, IEA based on RRM2B (Hsa)
- pon2: implicated via orthology, IEA based on PON2 (Hsa)
- gjb3: implicated via orthology, IEA based on GJB3 (Hsa)
- hsp70.3: implicated via orthology, IEA based on HSPA1A (Hsa), HSPA1B (Hsa), HSPA1L (Hsa)
- patj: implicated via orthology, IEA based on inaD (Dme)
- mhc1zfa: implicated via orthology, IEA based on HLA-B (Hsa)
- ptgdsa: marker via orthology, IEA based on Ptgds (Rno)
- icam3: implicated via orthology, IEA based on Icam1 (Rno)
- mthfr: implicated via orthology, IEA based on MTHFR (Hsa)
- opn4xb: implicated via orthology, IEA based on Rh6 (Dme)
- si:ch73-208g10.1: implicated via orthology, IEA based on Icam1 (Rno)
- slc26a5: implicated via orthology, IEA based on SLC26A5 (Hsa) | marker via orthology, IEA based on Slc26a5 (Rno)
- lta: implicated via orthology, IEA based on LTA (Hsa)
- nr3c1: marker via orthology, IEA based on Nr3c1 (Rno)
- zmynd10: implicated via orthology, IEA based on Zmynd10 (Dme)
- cntn1a (contactin 1a): marker via orthology, IEA based on Cntn1 (Rno)
- gsdmeb: implicated via orthology, IEA based on GSDME (Hsa)
- itga2.3: implicated via orthology, IEA based on ITGA2 (Hsa)
- whrna (whirlin a): implicated via orthology, IEA based on WHRN (Hsa)
- edn1: implicated via orthology, IEA based on EDN1 (Hsa)
- gsdmea: implicated via orthology, IEA based on GSDME (Hsa)
- dnai2b: implicated via orthology, IEA based on Dnai2 (Dme)
- hsp70.1: implicated via orthology, IEA based on HSPA1A (Hsa), HSPA1B (Hsa), HSPA1L (Hsa)
- f2: implicated via orthology, IEA based on F2 (Hsa)
- atp1b1b: marker via orthology, IEA based on Atp1b1 (Rno)
- mbl2: implicated via orthology, IEA based on MBL2 (Hsa)
- si:dkey-233k19.3 (si:dkey-233k19.3): implicated via orthology, IEA based on Dhc93AB (Dme)
- mhc2d8.45b1: implicated via orthology, IEA based on HLA-DRB1 (Hsa)
- hbl1: implicated via orthology, IEA based on MBL2 (Hsa)
- gas2b: implicated via orthology, IEA based on Gas2 (Mmu)
- ptgdsb.2 (prostaglandin D2 synthase b, tandem duplicate 2): marker via orthology, IEA based on Ptgds (Rno)
- myh9b: implicated via orthology, IEA based on MYH9 (Hsa)
- cdh23: implicated via orthology, IEA based on CDH23 (Hsa)
- atp1a1a.3: marker via orthology, IEA based on Atp1a1 (Rno)
- fgf3: implicated via orthology, IEA based on FGF3 (Hsa)
- bsnd (barttin CLCNK type accessory subunit beta): implicated via orthology, IEA based on BSND (Hsa)
- myh14: implicated via orthology, IEA based on MYH14 (Hsa)
- zgc:101040: implicated via orthology, IEA based on NAT2 (Hsa)
- ifng1r: implicated via orthology, IEA based on IFNG (Hsa)
- vps33b (VPS33B late endosome and lysosome associated): implicated via orthology, IEA based on VPS33B (Hsa)
- ngfa: marker via orthology, IEA based on NGF (Hsa)
- opn4a: implicated via orthology, IEA based on Rh6 (Dme)
- mtr: implicated via orthology, IEA based on MTR (Hsa)
- gpsm2: implicated via orthology, IEA based on GPSM2 (Hsa)
- apoeb: implicated via orthology, IEA based on APOE (Hsa)
- ggps1: implicated via orthology, IEA based on GGPS1 (Hsa)
- atp1a3a: implicated via orthology, IEA based on ATP1A3 (Hsa)
- arr3b: implicated via orthology, IEA based on Arr2 (Dme)
- myh9a: implicated via orthology, IEA based on MYH9 (Hsa)
- atp1a1b: marker via orthology, IEA based on Atp1a1 (Rno)
- tmprss3b: implicated via orthology, IEA based on TMPRSS3 (Hsa)
- zgc:153704 (zgc:153704): marker via orthology, IEA based on Ptgds (Rno)
- mhc1uba: implicated via orthology, IEA based on HLA-B (Hsa)
- gabra1: marker via orthology, IEA based on Gabra1 (Rno)
- zgc:123107: implicated via orthology, IEA based on HLA-DQA1 (Hsa)
- gstm.2: implicated via orthology, IEA based on GSTM1 (Hsa)
- itga2.2: implicated via orthology, IEA based on ITGA2 (Hsa)
- mhc1zea: implicated via orthology, IEA based on HLA-B (Hsa)
- si:dkey-78a14.5: implicated via orthology, IEA based on NAT2 (Hsa)
- mrps12: implicated via orthology, IEA based on tko (Dme)
- slc7a14a: implicated via orthology, IEA based on Slc7a14 (Mmu)
- whrnb: implicated via orthology, IEA based on WHRN (Hsa)
- cntn1b: marker via orthology, IEA based on Cntn1 (Rno)
- opn4b: implicated via orthology, IEA based on Rh6 (Dme)
- ngfb: marker via orthology, IEA based on NGF (Hsa)
- myo7ab: implicated via orthology, IEA based on MYO7A (Hsa)
- cat: marker via orthology, IEA based on Cat (Rno); IEA based on CAT (Hsa) | implicated via orthology, IEA based on CAT (Hsa)
- lcn15 (lipocalin 15): marker via orthology, IEA based on Ptgds (Rno)
- psmc3: implicated, TAS PMID:32500975
- gad1a (glutamate decarboxylase 1a): marker via orthology, IEA based on Gad1 (Rno)
- gjb8: implicated via orthology, IEA based on GJB2 (Hsa), GJB6 (Hsa) | marker via orthology, IEA based on Gjb2 (Rno)
- arr3a: implicated via orthology, IEA based on Arr2 (Dme)
- gstt1a: implicated via orthology, IEA based on GSTT1 (Hsa)
- tnfb: marker via orthology, IEA based on TNF (Hsa) | implicated via orthology, IEA based on LTA (Hsa), TNF (Hsa)
- sod1: implicated via orthology, IEA based on SOD1 (Hsa)
- gpx3: implicated via orthology, IEA based on GPX3 (Hsa)
- gata3: implicated via orthology, IEA based on GATA3 (Hsa)
- tmtc2a: implicated via orthology, IEA based on TMTC2 (Hsa)
- mhc2dgb: implicated via orthology, IEA based on HLA-DRB1 (Hsa)
- mhc1zda: implicated via orthology, IEA based on HLA-B (Hsa)
- gja1b: implicated via orthology, IEA based on GJA1 (Hsa)
- saga: implicated via orthology, IEA based on Arr2 (Dme)
- bcap31: implicated via orthology, IEA based on BCAP31 (Hsa)
- arrb2b: implicated via orthology, IEA based on Arr2 (Dme)
- si:busm1-194e12.8: implicated via orthology, IEA based on HLA-DQA1 (Hsa)
- zgc:103601: implicated via orthology, IEA based on NAT2 (Hsa)
- gad1b: marker via orthology, IEA based on Gad1 (Rno)
- atp1a1a.2: marker via orthology, IEA based on Atp1a1 (Rno)
- slc7a14b: implicated via orthology, IEA based on Slc7a14 (Mmu)
- gstt1b (glutathione S-transferase theta 1b): implicated via orthology, IEA based on GSTT1 (Hsa)
- myo15ab: implicated via orthology, IEA based on MYO15A (Hsa)
- dnah5l (dynein, axonemal, heavy chain 5 like): implicated via orthology, IEA based on Dhc1 (Dme)
- proca: implicated via orthology, IEA based on PROC (Hsa)
- hbl4: implicated via orthology, IEA based on MBL2 (Hsa)
- bdnf: marker via orthology, IEA based on Bdnf (Rno)
- slc44a4: implicated, TAS PMID:28013291
- hsp70l: implicated via orthology, IEA based on HSPA1A (Hsa), HSPA1B (Hsa), HSPA1L (Hsa)
- atoh7: implicated via orthology, IEA based on ato (Dme)
- mhc2dbb (major histocompatibility complex class II DBB gene): implicated via orthology, IEA based on HLA-DRB1 (Hsa)
- mhc1zja: implicated via orthology, IEA based on HLA-B (Hsa)
- si:dkey-78a14.4: implicated via orthology, IEA based on NAT2 (Hsa)
- atp1a1a.5: marker via orthology, IEA based on Atp1a1 (Rno)
- il6: implicated via orthology, IEA based on IL6 (Hsa) | marker via orthology, IEA based on IL6 (Hsa), Il6 (Rno)
- mhc2dga: implicated via orthology, IEA based on HLA-DQA1 (Hsa)
- igf1 (insulin like growth factor 1): marker via orthology, IEA based on IGF1 (Hsa)
- serpine1: implicated via orthology, IEA based on SERPINE1 (Hsa)
- atoh1c: implicated via orthology, IEA based on ato (Dme)
- wfs1a: implicated via orthology, IEA based on WFS1 (Hsa)
- mhc2dab: implicated via orthology, IEA based on HLA-DRB1 (Hsa)
- il4r.1 (interleukin 4 receptor, tandem duplicate 1): implicated via orthology, IEA based on IL4R (Hsa)
- gja1a: implicated via orthology, IEA based on GJA1 (Hsa)
- iars2: implicated via orthology, IEA based on IARS2 (Hsa)
- mhc2daa (major histocompatibility complex class II DAA gene): implicated via orthology, IEA based on HLA-DQA1 (Hsa)
- atp1b1a: marker via orthology, IEA based on Atp1b1 (Rno)
- clcnk: implicated via orthology, IEA based on CLCNKA (Hsa)
- tmprss3a: implicated via orthology, IEA based on TMPRSS3 (Hsa)
- tbx1: implicated via orthology, IEA based on TBX1 (Hsa)
- apoea: implicated via orthology, IEA based on APOE (Hsa)
- dnaaf4: implicated via orthology, IEA based on Dnaaf4 (Dme)
- tmie: implicated via orthology, IEA based on TMIE (Hsa)
- tnfa: implicated via orthology, IEA based on LTA (Hsa), TNF (Hsa) | marker via orthology, IEA based on TNF (Hsa), Tnf (Rno)
- slc7a8a (solute carrier family 7 member 8a): implicated via orthology, IEA based on Slc7a8 (Mmu)
- tbc1d24: implicated via orthology, IEA based on TBC1D24 (Hsa)
- gstm.1: implicated via orthology, IEA based on GSTM1 (Hsa)
- slc12a2l: marker via orthology, IEA based on Slc12a2 (Rno) | implicated via orthology, IEA based on SLC12A2 (Hsa)
- arrb1: implicated via orthology, IEA based on Arr2 (Dme)
- sod2: implicated via orthology, IEA based on SOD2 (Hsa) | marker via orthology, IEA based on Sod2 (Rno)
- myo1b: implicated via orthology, IEA based on MYO1A (Hsa)
- atp1a1a.4 (ATPase Na+/K+ transporting subunit alpha 1a, tandem duplicate 4): marker via orthology, IEA based on Atp1a1 (Rno)
- mhc1uma (major histocompatibility complex class I UMA): implicated via orthology, IEA based on HLA-B (Hsa)
- opn4.1: implicated via orthology, IEA based on Rh5 (Dme)
- tecta: implicated via orthology, IEA based on TECTA (Hsa)
- myo15aa: implicated via orthology, IEA based on MYO15A (Hsa)
- ednrbb (endothelin receptor type Bb): implicated via orthology, IEA based on Ednrb (Rno)
- ptgdsb.1: marker via orthology, IEA based on Ptgds (Rno)
- mhc2dcb: implicated via orthology, IEA based on HLA-DRB1 (Hsa)
- ogg1: implicated via orthology, IEA based on OGG1 (Hsa)
- hspa1b: implicated via orthology, IEA based on HSPA1A (Hsa), HSPA1B (Hsa), HSPA1L (Hsa)

Further genes annotated to more specific terms (256):
klc4, pde1ca, si:ch211-76m11.3, elmod3, mlpha, cldn3d, otoa, acta1b, prps1a, si:dkeyp-77c4.1, espn, six1a, esrrb, si:dkey-121n8.7, slc4a11, dlx5a, rab27a, prps1b, osbpl2a, slc9a1b, lrp2b, dcdc2b, adgrv1, coch, si:ch211-149a19.3,
nlrc9, mpz, zgc:173729, adcy1b, kars1, mitfb, col4a6, lrp2a, cdc14ab, si:dkey-121n8.5, mcm2, clrn1, si:dkey-71l4.3, eps8a, timm8a, slc4a7, mitfa, col11a2, col11a1a, slc19a3b, cisd2, si:ch211-181d7.1, yap1, acte1, tspearb,
grhl2a, ccdc50a, trmu, nlrc8, ush2a, hgfb, ush1ga, tmem43, si:dkeyp-100h4.1, dact1, pls1, fdxr, bcs1l, grxcr1b, slc19a1, slc17a8, mafa, cdc14b, otofb, ror1, lhfpl5a, myo5aa, hgfa, otofa, foxi3a,
diabloa, pax3a, actb1, map1b, clrn2, si:dkey-11n14.1, abcc1, eps8l2, ush1gb, si:dkey-23k10.2, pjvk, nmnat1, clic5a, si:ch211-207e19.2, crym, pkhd1l1.2, msrb3, wbp2, marveld2a, sall1b, serpinb1l3, spns2, eps8b, tprn, actb2,
rnh1, grapa, zgc:162472, foxi1, cldn2, myh11a, nlrc11, actc1b, prpsap2, acta1a, si:dkey-165e24.1, homer2, actc2, myo3a, opa1, si:ch73-286h23.3, si:dkeyp-15a6.2, klc1b, dnmt1, greb1l, kitlga, tnca, myh11b, diablob, ppip5k2,
loxhd1a, pdzd7b, lhfpl5b, aifm1, afg2b, col11a1b, acta2, mlphb, tomt, arsg, slc29a3, lmx1a, sall1a, nlrp3l2, mafb, myh10, ubr1, kcnj2a, grxcr1a, cabp2a, tspeara, serpinb1l1, cd164, thoc1, si:ch211-137a8.2,
grapb, si:dkey-26m3.3, si:dkey-82i20.1, stx4, si:ch211-196h16.5, met, marveld2b, hars, esrp1, timm13, pi4kb, kcnj2b, atp2b2, si:ch211-226o13.1, foxi3b, slc52a2, si:dkey-7i4.1, trrap, triobpa, pmp22b, pde1cb, dmxl2, grb2b, sall4, p2rx2,
scdb, kcnj10a, trpv4, atp11a, myo5b, dre-mir-96, ptprq, slc52a3-2a, lhfpl4b, si:dkey-71l4.4, si:ch73-24k9.2, si:ch211-133h13.1, otogl, espnla, slc19a2, ripor2, lhfpl4a, nlrp3, lhfpl3, hoxa1a, six1b, slc26a4, s1pr2, slc9a1a, gipc3,
timm8b, sall3a, loxhd1b, kcnj12b, myo5ab, gab1, si:dkey-230i18.2, scd, slc52a3-2b, clic5b, si:ch211-181d7.2, pax3b, otog, diaph3, grb2a, mpzl2b, pkhd1l1.1, si:ch211-187g4.1, espnlb, cib2, usp48, pcdh15b, ildr1a, tncb, prpsap1,
slitrk6, pou4f3, pdzd7a, kcnj14, tmem132e, nars2, cdc14aa, ildr1b, nlrc7, lhx3, triobpb, ush1c, cabp2b, tmtc4, rest, pmp22a, ccdc50b, pcdh15a, osbpl2b, smpx, grhl2b, atoh1a, gpr156, diaph2, nlrp12l,
si:dkey-250k15.7, serpinb14, slc52a3-1, adcy1a, pex1, kitlgb

Disease: sensorineural hearing loss
An inner ear disease that is characterized by hearing loss resulting from damage to the cochlea, auditory nerve and/or brainstem.
Identifier: DOID:10003
Synonyms: central hearing loss; cochlear hearing loss; perceptive deafness; perceptive hearing loss; perceptive hearing loss or deafness; sensorineural deafness
Parent terms: is a inner ear disease; is a Hearing Loss
Child terms with annotated genes: Usher syndrome (20); autosomal dominant nonsyndromic deafness (117); autosomal recessive nonsyndromic deafness (113); X-linked nonsyndromic deafness (7); Bart-Pumphrey syndrome (1); Bjornstad syndrome (1); Athabaskan brainstem dysgenesis syndrome (1); Brown-Vialetto-Van Laere syndrome (4); Townes-Brocks syndrome (5); autosomal dominant cerebellar ataxia, deafness and narcolepsy (1); cortical deafness (14); EAST syndrome (5); MYH-9 related disease (6); Pendred syndrome (4); Griscelli syndrome (6); hypoparathyroidism-deafness-renal disease syndrome (1); combined pituitary hormone deficiency 3 (1); early-childhood-onset neurodegeneration with retinitis pigmentosa, sensorineural hearing loss, and demyelinating peripheral neuropathy (2); otospondylomegaepiphyseal dysplasia, autosomal recessive (1); autosomal recessive spinocerebellar ataxia 19 (2); Heimler syndrome 1 (1); split hand-foot malformation 1 with sensorineural hearing loss (1); ocular albinism with sensorineural deafness (2); thiamine-responsive megaloblastic anemia syndrome (3); Donnai-Barrow syndrome (2); Bartter disease type 4A (1); Bartter disease type 4b (1); Charcot-Marie-Tooth disease type 1E (2); Charcot-Marie-Tooth disease type 2J (1); Charcot-Marie-Tooth disease X-linked recessive 4 (1); dilated cardiomyopathy 1J (1); Wolfram syndrome 2 (1); uveal coloboma-cleft lip and palate-intellectual disability (1); histiocytosis-lymphadenopathy plus syndrome (1); craniofacial-deafness-hand syndrome (2); Vohwinkel syndrome (1); dominant optic atrophy plus syndrome (1); palmoplantar keratoderma-deafness syndrome (1); Marshall syndrome (2); corneal dystrophy-perceptive deafness syndrome (1); DOORS syndrome (1); high myopia-sensorineural deafness syndrome (1); Ayme-Gripp syndrome (2); aminoglycoside-induced deafness (1); spondyloepiphyseal dysplasia, sensorineural hearing loss, intellectual developmental disorder, and Leber congenital amaurosis (1); Johanson-Blizzard syndrome (1)
